Organism: Danio rerio
Source: Alliance of Genome Resources curated wild-type expression
Aspect: zebrafish anatomy

Genes expressed here (2):
- jag2b (jagged canonical Notch ligand 2b): (Larval:Day 4, RNA in situ) PMID:9806913
- sox2 (SRY-box transcription factor 2): (Hatching:Long-pec, RNA in situ) PMID:20025865

Structure: immature hair cell posterior macula
A hair cell which is immature and located in the posterior macula. It  will develop into a hair cell of the posterior macula.
Identifier: ZFA:0001099
Synonyms: immature sensory hair cells posterior macula
Parent terms: is a hair cell; part of immature posterior macula
